follicle-stimulating hormone signaling pathway
Macaca mulatta, Gene Ontology annotations

A G protein-coupled receptor signaling pathway initiated by follicle-stimulating hormone binding to its receptor on the surface of a target cell, and ending with the regulation of a downstream cellular process.

Identifier: GO:0042699
Synonyms: follicle stimulating hormone signaling pathway; follicle stimulating hormone signalling pathway; follicle-stimulating hormone signalling pathway
Parent terms: is a G protein-coupled receptor signaling pathway; is a ovulation cycle process; part of ovarian follicle development
Aspect: biological process
Evidence codes: IBA biological aspect of ancestor; IEA electronic annotation

Genes annotated directly (3):
- SLIT3 (slit guidance ligand 3): involved in, IEA
- FSHB (follicle stimulating hormone subunit beta): involved in, IBA
- FSHR (follicle stimulating hormone receptor): involved in, IEA; IBA
